GO term: NAD+ metabolic process
Species: Schizosaccharomyces pombe
Database: Gene Ontology annotations
Description: The chemical reactions and pathways involving nicotinamide adenine dinucleotide (NAD+), a coenzyme that interconverts with its reduced form, NADH, in many redox and catabolic reactions.
Identifier: GO:0019674
Synonyms: NAD (oxidized) metabolic process; NAD (oxidized) metabolism; NAD metabolic process; NAD metabolism; nicotinamide adenine dinucleotide metabolic process; nicotinamide adenine dinucleotide metabolism
Parent terms: is a purine nucleotide metabolic process; is a nicotinamide nucleotide metabolic process
Child terms with annotated genes: glycerol-3-phosphate shuttle (1); NADP+ biosynthetic process (4); NAD+ biosynthetic process (9); NAD+ catabolic process (1); malate-aspartate shuttle (4)
Aspect: biological process
Evidence codes: IEA electronic annotation

Genes annotated directly: involved in, IEA (4):
- SPOM_SPCC24B10.02C (NAD/NADH kinase)
- pos5 (NADH kinase Pos5)
- SPOM_SPAC1B1.02C (NAD/NADH kinase)
- SPOM_SPAC3H5.11 (NAD/NADH kinase)

Further genes annotated to more specific terms (15):
- urh2 (uridine ribohydrolase)
- SPOM_SPAC806.06C (nicotinamide mononucleotide adenylyltransferase)
- mdh1 (malate dehydrogenase)
- urh1 (uridine ribohydrolase)
- SPOM_SPBC1778.03C (NADH pyrophosphatase)
- qns1 (glutamine-dependent NAD(+) synthetase)
- pnc1 (nicotinamidase Pnc1)
- nrk1 (nicotinamide riboside kinase)
- SPOM_SPAC694.03 (nicotinamide-nucleotide adenylyltransferase)
- maa1 (aspartate aminotransferase Maa1)
- gut2 (glycerol-3-phosphate dehydrogenase Gut2)
- odc1 (2-oxoadipate/2-oxoglutarate transporter)
- SPOM_SPAC1805.16C (purine nucleoside phosphorylase)
- caa1 (aspartate aminotransferase)
- npt1 (nicotinate phosphoribosyltransferase)
